Meckel syndrome 4
Danio rerio, Alliance of Genome Resources disease annotations

A Meckel syndrome that has material basis in an autosomal recessive mutation of the CEP290 gene on chromosome 12q21.32.

Identifier: DOID:0070118
Synonyms: Meckel-Gruber Syndrome, Type 4; Meckel syndrome type 4; MKS4
Parent terms: is a Meckel syndrome; is a polycystic kidney disease; is a polydactyly; is a Encephalocele
Evidence codes: IEA electronic annotation

Associated genes (1):
- cep290 (centrosomal protein 290): implicated via orthology, IEA based on CEP290 (Hsa)
